Gene list: PMC3035594 F3
Species: Homo sapiens
Database: Enrichr library PFOCR Pathways 2023
Study: PMC3035594
Set type: genes read from a pathway figure of a published paper
Resource: https://pfocr.wikipathways.org/

Genes (9):
CSNK1A1 DVL2 JUN MYC NKD2 PPP2R1B RHOA WNT11 WNT2
